ZNF773 (zinc finger protein 773)
Homo sapiens, ChEA3 tissue library, skin

Content: genes co-expressed with the factor in samples of this tissue

Co-expressed genes (300):
TMEM192, C12orf76, KCNB1, SLC35E3, ACOT11, WHAMMP3, KLRD1, NIBAN3, WHAMMP2, RP11-286N22.8, RP11-307A17.2, MCF2L2, A1BG, ZNF844, C5AR2, PEX26, CLN5, CDKL5, GALR1, TOGARAM2, C4BPB, ZNF26, SCAND2P, ZNF445, KIR3DX1,
ZBTB8B, ZNF506, RPS6KA5, SERPINA10, SAG, WTIP, HINFP, GADL1, SLC27A5, CTD-2554C21.2, PCDHA4, OPHN1, MTRFR, RILPL2, C2orf81, RP11-153M7.3, ACBD7, CA5A, RDH16, CCDC125, CTCFL, PPIP5K2, CHST12, HELB, MPLKIP,
AP4S1, SMAD2, FAM47E, ZNF793, OLA1P3, ETF1P2, ANKLE1, KLHL33, PCSK7, EYS, CFAP92, ACSM2A, GLIPR1L2, WDR31, ZNF562, PDE6A, OPRD1, TTC7B, SSTR2, ZNF891, SHC4, PPP5D1P, ZNF556, C12orf60, FGF13,
RRN3P1, TMC2, HYPK, THAP6, INPP5B, CCDC30, ZNF766, CCDC90B, ZNF471, FAM228B, MBD5, GOSR1, L2HGDH, ZNF788P, HNRNPA1P54, LRRC57, ZNF382, AC008072.1, PGM5P2, ACSM2B, DNM1P51, SLC2A5, MTO1, RP11-484L7.2, ZNF670-ZNF695,
OPA3, NCMAP, HLA-L, CRYBB2P1, SPIRE2, KIF6, TSLIG3C, HCAR1, C15orf40, ALG11, GTF2IRD2, LRCH3, SFXN2, MGAT4C, CYP3A5, RP11-169L17.3, ZNF587, PDE12, EFHC1, ZNF383, TAS2R9, CNKSR3, ADAMTSL3, METTL2B, SLC14A2,
KLB, KIAA1328, ZNF264, NUDCD2, ASB3, LRRC37BP1, RPL23AP30, CHRNA7, RP11-74M13.4, NRDE2, AL023806.1, ZNF419, ZNF713, APOL4, C4orf36, DLEU1, GYG2P1, AC004813.1, PARP15, USP8, ZNF621, TPH2, CFAP97D1, UNC80, PKD1L2,
SCIMP, ABCB9, KYNU, ST8SIA5, IGSF6, ZNF674, SPIB, BNIP3P8, HERC2P8, METTL15, GVQW1, TRIM52, ZNF8, TMEM130, TEX9, HERC2P5, CDC20B, SPATA6L, CYB5R4, RNF115, MEFV, ZNF774, POC1B, ORAI2, CCDC122,
UNC13C, INO80C, MED17, ZNF557, NPFFR1, TRMT10B, CFAP69, XKR9, AGO3, GPATCH2L, LLPH, TCAF2, SPN, IYD, CATSPERB, CHST6, EML6, FRRS1L, RNF125, RP11-583F2.1, PAAF1, ZNF789, ZNF280D, NOPCHAP1, RPS6KL1,
EFCAB3, RP5-1000K24.2, NAV3, HAMP, ZNF519, FCAR, TCTN1, ZC3H11D, GNRHR2, ORC4, METTL21A, ZBTB37, IL12RB1, IGFL4, TEX35, ELOC, ERVW-1, RP11-252A24.2, EFCAB12, ZNF765, WDPCP, MORN3, CTD-2311M21.2, EFCAB5, KIAA2012,
ZNF785, F2RL3, SLC24A4, ELMOD3, RP11-635N19.2, CACNG8, LINC02898, CRX, MRPS17P1, RPAP2, DMAC2L, NPAP1, ZNF347, TYW5, RP11-646I6.3, POTEC, C2orf92, AKR1B15, ZNF19, DACT3, NOX5, TMEM266, CTD-2521M24.4, RILPL1, EPC1,
BEST1, DPY19L2P2, AMN1, ASB18, CYSLTR1, ZNF814, BCAS4, YAF2, FAM221A, RAD51D, INTU, STK33, AC010240.2, B4GALNT2, MYLK3, ABRAXAS1, SLC22A25, CLN3, TPTE2P2, TAC4, RP5-1063M23.3, ZNF667, AC156455.2, RASGRP3, PSMD9,
TIGD1, VMP1, HTRA4, ZNF37A, FAM227A, RP11-212D19.5, MAS1, KCNG4, GCSAML, ZNF660, CEACAM22P, ZNF37BP, AC073065.3, RP11-455G16.1, AL136097.1, NUGGC, ZNF611, RP3-412A9.12, NMNAT1, ZNF101, RGPD5, CFLAR, LHFPL5, ASPA, SLC60A2
